# sucrose transport

Organism: Sus scrofa
Source: Gene Ontology annotations
Aspect: biological process
Evidence codes: IEA electronic annotation; ISS sequence or structural similarity

The directed movement of sucrose into, out of or within a cell, or between cells by means of some agent such as a transporter or pore. Sucrose is the disaccharide fructofuranosyl-glucopyranoside.

Genes annotated directly (4):
- SLC45A4 (solute carrier family 45 member 4): involved in, IEA
- SLC45A2 (solute carrier family 45 member 2): involved in, IEA; ISS
- SLC45A1 (solute carrier family 45 member 1): involved in, IEA
- SLC45A3 (solute carrier family 45 member 3): involved in, IEA

Identifier: GO:0015770
Parent terms: is a disaccharide transport
